Transcription factor: FOXG1 (forkhead box G1)
Species: Homo sapiens
Database: ChEA3 tissue library, lymphatic
Content: genes co-expressed with the factor in samples of this tissue

Co-expressed genes (300):
RP11-703I16.3, WIF1, RP11-768G7.1, POU3F3, PNLIP, IZUMO4, SHISA3, LDHAL6DP, CXXC4, BCAT2, RP11-240G22.1, IGHV3-15, ASCL4, HNRNPKP5, S100A14, LORICRIN, PLPP4, CCL19, BCKDHB, ATP5MC1P1, NTF4, KRT5, IL19, PLEKHG7, PDCL2,
AC131056.6, NPAS1, SIX2, TRIM64B, CCDC73, GRIA4, SFN, IL17REL, COL17A1, DMRT2, DSC3, RASSF6, IGKV1D-39, PRL, KRT15, RP11-437B10.1, STOX1, SLC27A6, ISL2, TP63, ELFN2, CST4, KRT17, ASCL1, CTSV,
KRT31, CTD-2105E13.6, MRPS18CP4, AIRE, KRT10, GPR42, FDCSP, KRT6A, PGLYRP4, DEFB4A, NAT14, IVL, DLX3, ZRANB2, KRT14, KRT16, DSG3, RP11-79D8.2, COXFA4P2, KRT38, KRT1, RPS24, CSN2, KRT9, RP11-510M2.8,
GAST, KPTN, SPRR1B, RNF144B, CALML5, KRT2, RHPN1, KRT79, S100A7, LGALS7, SERPINB13, BBC3, MT4, KRTDAP, SBSN, CFAP144, CD1C, RP11-643G16.3, MTUS2, CD1D, SLC18A2, CARD18, MUC15, RP11-489C13.1, MPPED1,
H2AC9P, PCDHA8, A2ML1, SPRR2G, PLEK2, SEPHS1, CSN1S1, WFDC5, CSH1, RP11-11N6.1, IGFL1, HS3ST6, CCNB1IP1, SERPINB5, PAX1, ARMC12, POU4F1, KRT6C, ERICH2, KRT33B, RPL23AP33, SIX1, TGM1, KRT12, OR10AC1,
RWDD3, CSTA, PCP2, KRT19, DSG1, DIPK1C, GKN1, UGT1A8, SPINK5, SCGB2A2, ENPP3, PNMA5, ENO3, RP11-536C10.19, KRT77, AZGP1P1, SPINK6, LIPK, PSIP1, RP4-635E18.9, ARMH1, PERP, DDR1, LACRT, H2AZ2,
TRIM29, SLC6A1, PATZ1, RP3-395C13.1, MSTN, KRT6B, TBATA, PDYN, FKBP3, FATE1, GPR87, BTBD7P2, HTR5A, RPS28P7, NAPSB, MRPL20P1, TKTL2, JPH1, ZNF750, RP11-974F13.1, KLF5, PCDHA13, SERPINB12, SAMD1, GTF3A,
LY6H, SUZ12, EBI3, SPRR2D, SPRR4, PCMTD2, RPS7, FOXI1, IFI27L2, KRT75, RPL39P38, PYY, KRT71, CLIC6, DNAH8, AVP, IGKV1-22, FOXN1, SNRPA, RP11-501C14.7, CLDN1, GS1-304P7.1, CDH3, CCK, RBM26,
CHN2, GJB6, LYPD3, AP002414.1, FGFR2, CIB2, SGPP1, SRSF9, RP11-215D10.1, STAC3, COX20, SDR9C7, GJB5, R3HDM4, LHFPL3, SOWAHA, AC016700.6, KLHDC7B, UBE2E3, ABCD3, ZBED2, MS4A18, RP11-748L13.2, CCR9, C11orf16,
PRPS2, ZDHHC21, COL27A1, USP32P2, EED, FAM163A, COL11A2, TMBIM7P, AADACL2, H1-10, TSC22D1, EPHB6, SUMO1P1, SPRR1A, TRHR, PITHD1, BZW2, RAB42, RP11-249C24.12, RP11-176H8.3, UGCG, NPM1P10, ZNF367, UBA2, RGS10,
SERPINB4, CST2, RP5-1047A19.6, BID, ZBTB18, POU2F3, PNMA8A, CRYM, NKAIN4, ST14, CTD-2517O10.5, KRT32, RP11-108K14.8, HSD17B14, TBC1D3K, RP11-856M7.8, ATOSA, ALYREF, SCGB1D4, CBLN2, CORO1B, CACNA1D, CLCA2, HMX2, CYP26B1,
RP11-434D2.11, AC012314.1, AC012314.2, AC012314.3, AC012314.4, AC012314.5, AC012314.6, RP11-15J10.1, DYNC2I2, SPIB, IGFL1P1, RP4-604G5.3, RP1-228P16.1, TRIM43, DEFA6, INTS1, PSPC1, WARS1P1, CCL25, RPL18A, SCEL, CSTB, CDC16, FYB2, RP11-65J3.6
